regulation of small GTPase mediated signal transduction
Caenorhabditis elegans, Gene Ontology annotations

Any process that modulates the frequency, rate or extent of small GTPase mediated signal transduction.

Identifier: GO:0051056
Synonyms: regulation of small GTPase-mediated signal transduction
Parent terms: is a regulation of intracellular signal transduction
Regulates: regulates small GTPase-mediated signal transduction
Child terms with annotated genes: regulation of ARF protein signal transduction (8); regulation of Rab protein signal transduction (2); regulation of Rac protein signal transduction (2); regulation of Rho protein signal transduction (9); regulation of Ras protein signal transduction (22); positive regulation of small GTPase mediated signal transduction (10); negative regulation of small GTPase mediated signal transduction (16)
Aspect: biological process
Evidence codes: IEA electronic annotation

Genes annotated directly: involved in, IEA (6):
hgap-2, hgap-1, F53A10.2, spv-1, sipa-1, chin-1

Further genes annotated to more specific terms (43):
- hpl-1 (Chromobox protein homolog hpl-1)
- Y106G6G.2 (SEC7 domain-containing protein)
- rga-2 (Rho GTPase-activating protein 20)
- dpl-1 (Transcription factor dpl-1)
- soc-2 (Leucine-rich repeat protein soc-2)
- efa-6 (Exchange factor for Arf-6)
- lip-1 (Dual specificity protein phosphatase lip-1)
- F36F2.1 (Actin-binding Rho-activating protein)
- agef-1 (SEC7 domain-containing protein)
- riok-1 (Serine/threonine-protein kinase RIO1)
- dock-11 (DOCKER domain-containing protein;PH domain-containing protein)
- ptp-2 (Tyrosine-protein phosphatase non-receptor type ptp-2)
- F46H5.4 (C2 DOCK-type domain-containing protein)
- denn-4 (DENN domain type RAB GEF)
- hpl-2 (Chromobox protein homolog hpl-2)
- efl-1 (E2F/DP family winged-helix DNA-binding domain-containing protein)
- rfgp-1 (ADP-ribosylation factor GTPase-activating protein 1)
- syd-1 (Rho GTPase-activating protein syd-1)
- cdf-1 (Cation diffusion facilitator family protein 1;Zinc transporter 1)
- gei-1 (START domain-containing protein)
- let-765 (Protein strawberry notch homolog)
- rgef-1 (Ras guanyl-releasing protein 3)
- sur-7 (SUppressor of activated let-60 Ras)
- gbf-1 (Golgi-specific brefeldin A-resistance guanine nucleotide exchange factor 1 homolog)
- git-1 (Arf-GAP domain-containing protein)
- gei-4 (BZIP domain-containing protein)
- tap-1 (TGF-beta-activated kinase 1 and MAP3K7-binding protein 1)
- tag-243 (Costars domain-containing protein)
- bris-1 (SEC7 domain-containing protein)
- gap-2 (Ras GTPase-activating protein gap-2)
- eps-8 (SAM domain-containing protein;SH3 domain-containing protein)
- gap-1 (C2 domain-containing protein;GTPase Activating Protein family;Ras GTPase-activating protein gap-1)
- hda-1 (Histone deacetylase 1)
- chd-3 (Chromodomain-helicase-DNA-binding protein 3 homolog)
- rga-8 (Rho-GAP domain-containing protein)
- crml-1 (CARMIL pleckstrin homology domain-containing protein)
- aex-3 (MAP kinase-activating death domain protein)
- ksr-1 (Kinase suppressor of Ras A)
- grp-1 (GTP exchange factor for ARFs 1)
- F09F7.5 (CRIB domain-containing protein)
- rhgf-3 (DH domain-containing protein)
- lin-15B (Protein lin-15B)
- sra-13 (Serpentine receptor class alpha-13)
